GO term: negative regulation of dense core granule biogenesis
Species: Rattus norvegicus
Database: Gene Ontology annotations
Description: Any process that stops, prevents or reduces the frequency, rate or extent of dense core granule biogenesis.
Identifier: GO:2000706
Parent terms: is a negative regulation of cellular process; is a regulation of dense core granule biogenesis
Regulates: negatively regulates dense core granule biogenesis
Aspect: biological process
Evidence codes: IMP mutant phenotype

Genes annotated directly (1):
- Rest (RE1-silencing transcription factor): involved in, IMP PMID:21536750
